isopentenyl-diphosphate delta-isomerase activity
Dictyostelium discoideum, Gene Ontology annotations

Catalysis of the reaction: isopentenyl diphosphate = dimethylallyl diphosphate.

Identifier: GO:0004452
Synonyms: isopentenyl-diphosphate D-isomerase activity
Parent terms: is a intramolecular oxidoreductase activity, transposing C=C bonds
Aspect: molecular function
Evidence codes: IBA biological aspect of ancestor; IEA electronic annotation

Genes annotated directly (2):
- ipi (IDP isomerase): enables, IEA; IBA
- DDB_G0269784 (hypothetical protein): enables, IBA
